Organism: Mus musculus
Source: Gene Ontology annotations
Aspect: molecular function
Evidence codes: IDA direct assay; IEA electronic annotation; IPI physical interaction; ISO sequence orthology; ISS sequence or structural similarity

Genes annotated directly (8):
- Bhlhe40 (basic helix-loop-helix family, member e40): enables, IDA PMID:17487425; IEA
- Bhlhe41 (basic helix-loop-helix family, member e41): enables, IDA PMID:12657651; IDA PMID:17487425; IEA
- Crebbp (CREB binding protein): enables, ISS; ISO
- Csrp3 (cysteine and glycine-rich protein 3): enables, ISO
- Kdm1a (lysine (K)-specific demethylase 1A): enables, IPI with Myod1 PMID:20833138; IEA; ISO
- Klf5 (Kruppel-like transcription factor 5): enables, IPI with Myod1 (has input Myod1) PMID:27743478; IPI with Mef2a (has input Mef2a) PMID:27743478
- Mos (Mos proto-oncogene, serine/threonine kinase): enables, ISO
- Tsc22d3 (TSC22 domain family, member 3): enables, IPI with Myod1 (has input Myod1) PMID:20124407

GO term: MRF binding
Binding to Myogenic Regulatory Factor (MRF), a member of the basic Helix-Loop-Helix (bHLH) superfamily of transcription factors.
Identifier: GO:0043426
Parent terms: is a bHLH transcription factor binding
